GO term: cortical actin cytoskeleton
Species: Canis lupus familiaris
Database: Gene Ontology annotations
Description: The portion of the actin cytoskeleton, comprising filamentous actin and associated proteins, that lies just beneath the plasma membrane.
Identifier: GO:0030864
Parent terms: is a cortical cytoskeleton; part of actin cytoskeleton
Child terms with annotated genes: actomyosin contractile ring (4); spectrin (5); cuticular plate (5); terminal web (2)
Aspect: cellular component
Evidence codes: IBA biological aspect of ancestor; IEA electronic annotation

Genes annotated directly: located in, IEA (18):
- DBNL (drebrin like)
- MTSS2 (MTSS I-BAR domain containing 2)
- MYADM (myeloid associated differentiation marker)
- DLC1 (DLC1 Rho GTPase activating protein)
- CORO1A (coronin 1A)
- A0A8I3PVI5
- MYO1A (myosin IA)
- GMFG (glia maturation factor gamma)
- LANCL2 (LanC like glutathione S-transferase 2)
- SPTBN1 (spectrin beta, non-erythrocytic 1)
- MOBP (myelin associated oligodendrocyte basic protein)
- SHROOM4 (shroom family member 4)
- MED28 (mediator complex subunit 28)
- NF2 (NF2, moesin-ezrin-radixin like (MERLIN) tumor suppressor)
- PJVK (pejvakin)
- IQGAP1 (IQ motif containing GTPase activating protein 1)
- SPTAN1 (spectrin alpha, non-erythrocytic 1)
- PLEKHH2 (pleckstrin homology, MyTH4 and FERM domain containing H2)

Genes annotated directly: is active in, IBA | located in, IEA (14):
- HCLS1 (hematopoietic cell-specific Lyn substrate 1)
- MYRIP (myosin VIIA and Rab interacting protein)
- SHROOM3 (shroom family member 3)
- SHROOM1 (shroom family member 1)
- WDR1 (WD repeat domain 1)
- COTL1 (coactosin like F-actin binding protein 1)
- GMFB (glia maturation factor beta)
- HIP1R (huntingtin interacting protein 1 related)
- CTTN (cortactin)
- PPP1R9B (protein phosphatase 1 regulatory subunit 9B)
- HIP1 (huntingtin interacting protein 1)
- LLGL1 (LLGL scribble cell polarity complex component 1)
- LLGL2 (LLGL scribble cell polarity complex component 2)
- MLPH (melanophilin)

Genes annotated directly: is active in, IBA (6):
SPTB, ACTN2, SPTA1, SPTBN5, ACTN3, SAMD14

Genes annotated directly: colocalizes with, IEA (4):
CDH1 CLDN5 MISP RAPGEF3

Further genes annotated to more specific terms (12):
- ANLN (anillin, actin binding protein)
- COBL (cordon-bleu WH2 repeat protein)
- FCHSD1 (FCH and double SH3 domains 1)
- KNCN (kinocilin)
- MYH2 (myosin heavy chain 2)
- MYH9 (myosin heavy chain 9)
- PLS1 (plastin 1)
- PRKCB (protein kinase C beta)
- RTKN (rhotekin)
- SNX9 (sorting nexin 9)
- SPTBN2 (spectrin beta, non-erythrocytic 2)
- TMC2 (transmembrane channel like 2)
